Organism: Homo sapiens
Source: GenCC gene-disease validity submissions

Genes (1):
- PTPN14 (protein tyrosine phosphatase non-receptor type 14): limited (autosomal recessive, Ambry Genetics); strong (autosomal recessive, Labcorp Genetics (formerly Invitae)) PMID:20826270 PMID:29165358; supportive (autosomal recessive, Orphanet) PMID:20826270; strong (autosomal recessive, G2P) PMID:20826270; 1 more

Disease: lymphedema-posterior choanal atresia syndrome
Identifier: MONDO:0013324
